PMC11016017__F3
Homo sapiens, Harmonizome dataset PFOCR Pathway Figure Associations 2024

Cell plasticity modulation by flavonoids in resistant breast carcinoma targeting the nuclear factor kappa B signaling (Pathway Figure Optical Character Recognition, )

Study: PMC11016017
Link: https://pfocr.wikipathways.org/figures/PMC11016017__F3.html
Set type: pathway
Association: protein-pathway associations extracted from figures in published literature
Measurement: association by literature curation

Genes (14):
ATM, ATR, BAX, CD24, CD44, EGFR, IRAK4, MT-CO2, MTOR, NANOG, SIRT6, SMYD3, SOX2, TNF
